Organism: Homo sapiens
Source: TFLink, small- and large-scale evidence

Targets (36):
- BRD1 (bromodomain containing 1)
- RMND5B (required for meiotic nuclear division 5 homolog B)
- SACK1B (scaffolding CK1 anchoring protein B)
- GDF15 (growth differentiation factor 15)
- RBM23 (RNA binding motif protein 23)
- IGHV5-51 (immunoglobulin heavy variable 5-51)
- HSPA4 (heat shock protein family A (Hsp70) member 4)
- NXPH4 (neurexophilin 4)
- TMEM91 (transmembrane protein 91)
- LZTR1 (leucine zipper like post translational regulator 1)
- ZNF48 (zinc finger protein 48)
- OGDH (oxoglutarate dehydrogenase)
- MFN1 (mitofusin 1)
- ZFPM2 (zinc finger protein, FOG family member 2)
- SLC8B1 (solute carrier family 8 member B1)
- MALSU1 (mitochondrial assembly of ribosomal large subunit 1)
- BRWD1 (bromodomain and WD repeat domain containing 1)
- KRTAP10-8 (keratin associated protein 10-8)
- KIF1B (kinesin family member 1B)
- ITGA3 (integrin subunit alpha 3)
- ZNF790 (zinc finger protein 790)
- MED13 (mediator complex subunit 13)
- RUNDC3A (RUN domain containing 3A)
- ID4 (inhibitor of DNA binding 4)
- PDE2A (phosphodiesterase 2A)
- EFCAB8 (EF-hand calcium binding domain 8)
- ASGR2 (asialoglycoprotein receptor 2)
- LMNA (lamin A/C)
- ASAH1 (N-acylsphingosine amidohydrolase 1)
- PIAS1 (protein inhibitor of activated STAT 1)
- ZNF345 (zinc finger protein 345)
- STARD3 (StAR related lipid transfer domain containing 3)
- COMMD10 (COMM domain containing 10)
- STK33 (serine/threonine kinase 33)
- TRABD2A (TraB domain containing 2A)
- STAT6 (signal transducer and activator of transcription 6)

Transcription factor: ZNF707 (zinc finger protein 707)
